Organism: Saccharomyces cerevisiae S288C
Source: Gene Ontology annotations
Aspect: biological process
Evidence codes: IBA biological aspect of ancestor; IGI genetic interaction; IMP mutant phenotype; NAS non-traceable author statement

Genes annotated directly (10):
- MSN1 (Msn1p): involved in, IBA
- IFH1 (Ifh1p): involved in, IMP PMID:15616569
- GCR1 (transcription regulator GCR1): involved in, IMP PMID:11333224; NAS PMID:11333224; IBA
- EUC1 (Euc1p): involved in, IBA
- SCH9 (serine/threonine protein kinase SCH9): involved in, IMP PMID:15466158
- RAP1 (DNA-binding transcription factor RAP1): involved in, NAS PMID:11333224
- GCR2 (Gcr2p): involved in, IMP PMID:11333224; NAS PMID:11333224
- SFP1 (zinc-coordinating transcription factor SFP1): involved in, IMP PMID:14555489; IMP PMID:15353587; IGI with IFH1 PMID:15466158; IGI with FHL1 PMID:15466158; 1 more
- HOT1 (Hot1p): involved in, IBA
- FHL1 (Fhl1p): involved in, IGI with IFH1 PMID:15616569; IMP PMID:15616569; IMP PMID:15620355

Complexes and other annotated entities (2):
- RAP1-GCR1 transcription activation complex: involved in, NAS PMID:11333224
- RAP1-GCR1-GCR2 transcription activation complex: involved in, NAS PMID:11333224

GO term: positive regulation of ribosomal protein gene transcription by RNA polymerase II
Any process that increases the frequency, rate or extent of the synthesis of RNA from ribosomal protein genes mediated by RNA polymerase II.
Identifier: GO:0060963
Synonyms: positive regulation of ribosomal protein gene transcription from RNA polymerase II promoter
Parent terms: is a positive regulation of transcription by RNA polymerase II; is a regulation of ribosomal protein gene transcription by RNA polymerase II
